Organism: Homo sapiens
Source: miEAA, TAM Function precursor

microRNAs (2):
- hsa-mir-200a
- hsa-mir-34c

microRNA set: Podocyte Differentiation
